DHDDS-AS1
Homo sapiens, Enrichr library lncHUB lncRNA Co-Expression

Set type: genes whose expression correlates most with the named gene across public RNA-seq samples
Resource: https://amp.pharm.mssm.edu/lnchub/

Genes (100):
- MDM4 (MDM4 regulator of p53)
- ADGRE2 (adhesion G protein-coupled receptor E2)
- TMEM71 (transmembrane protein 71)
- INO80D (INO80 complex subunit D)
- NKTR (natural killer cell triggering receptor)
- CNTRL (centriolin)
- SPDYE6 (speedy/RINGO cell cycle regulator family member E6)
- GCNT7 (glucosaminyl (N-acetyl) transferase family member 7)
- CARD8 (caspase recruitment domain family member 8)
- LINGO3 (leucine rich repeat and Ig domain containing 3)
- SPDYE5 (speedy/RINGO cell cycle regulator family member E5)
- MACROH2A1 (macroH2A.1 histone)
- SPDYE2 (speedy/RINGO cell cycle regulator family member E2)
- OCLM
- TSSK4 (testis specific serine kinase 4)
- EVI2B (ecotropic viral integration site 2B)
- DENND3 (DENN domain containing 3)
- ZNF852 (zinc finger protein 852)
- ANKRD44 (ankyrin repeat domain 44)
- DOCK8 (dedicator of cytokinesis 8)
- EBLN2 (endogenous Bornavirus like nucleoprotein 2)
- CSF3R (colony stimulating factor 3 receptor)
- SIRPB2 (signal regulatory protein beta 2)
- ANKRD36 (ankyrin repeat domain 36)
- SPDYE2B (speedy/RINGO cell cycle regulator family member E2B)
- MIS18BP1 (MIS18 binding protein 1)
- SPDYE1 (speedy/RINGO cell cycle regulator family member E1)
- KMT2D (lysine methyltransferase 2D)
- NPIPB6 (nuclear pore complex interacting protein family member B6)
- SPDYE21 (speedy/RINGO cell cycle regulator family member E21)
- CLEC12A (C-type lectin domain family 12 member A)
- HACD4 (3-hydroxyacyl-CoA dehydratase 4)
- ATAD5 (ATPase family AAA domain containing 5)
- RSKR (ribosomal protein S6 kinase related)
- KMT2A (lysine methyltransferase 2A)
- LRRC37A (leucine rich repeat containing 37A)
- C11orf21 (chromosome 11 open reading frame 21)
- TSPAN32 (tetraspanin 32)
- NPIPB2 (nuclear pore complex interacting protein family member B2)
- ZNF169 (zinc finger protein 169)
- MPHOSPH9 (M-phase phosphoprotein 9)
- ZNF808 (zinc finger protein 808)
- SPDYE8 (speedy/RINGO cell cycle regulator family member E8)
- NAIP (NLR family apoptosis inhibitory protein)
- SPDYE9 (speedy/RINGO cell cycle regulator family member E9)
- S100PBP (S100P binding protein)
- GAB3 (GRB2 associated binding protein 3)
- AGO3 (argonaute RISC catalytic component 3)
- USP15 (ubiquitin specific peptidase 15)
- HELZ (helicase with zinc finger)
- NFE2 (nuclear factor, erythroid 2)
- SPDYE16 (speedy/RINGO cell cycle regulator family member E16)
- BTBD18 (BTB domain containing 18)
- RASGRP2 (RAS guanyl releasing protein 2)
- ATG16L2 (autophagy related 16 like 2)
- DOCK2 (dedicator of cytokinesis 2)
- RASGRP4 (RAS guanyl releasing protein 4)
- NUTM2G (NUT family member 2G)
- WDFY2 (WD repeat and FYVE domain containing 2)
- LRRC37A2 (leucine rich repeat containing 37 member A2)
- TNRC6B (trinucleotide repeat containing adaptor 6B)
- SPN (sialophorin)
- PRAM1 (PML-RARA regulated adaptor molecule 1)
- MYO1F (myosin IF)
- IKZF1 (IKAROS family zinc finger 1)
- NCKAP1L (NCK associated protein 1 like)
- PARVG (parvin gamma)
- PADI4 (peptidyl arginine deiminase 4)
- TET2 (tet methylcytosine dioxygenase 2)
- DNAH1 (dynein axonemal heavy chain 1)
- ARL17A (ARF like GTPase 17A)
- NPIPB5 (nuclear pore complex interacting protein family member B5)
- TSSK3 (testis specific serine kinase 3)
- AGO4 (argonaute RISC component 4)
- ARL17B (ARF like GTPase 17B)
- ATP8B4 (ATPase phospholipid transporting 8B4 (putative))
- OGT (O-linked N-acetylglucosamine (GlcNAc) transferase)
- S100Z (S100 calcium binding protein Z)
- RGL4 (ral guanine nucleotide dissociation stimulator like 4)
- FAM186B (family with sequence similarity 186 member B)
- PIKFYVE (phosphoinositide kinase, FYVE-type zinc finger containing)
- IRAK3 (interleukin 1 receptor associated kinase 3)
- TEX52 (testis expressed 52)
- DNHD1 (dynein heavy chain domain 1)
- ARID1B (AT-rich interaction domain 1B)
- ITGA4 (integrin subunit alpha 4)
- NPIPB8 (nuclear pore complex interacting protein family member B8)
- CD33 (CD33 molecule)
- PLCB2 (phospholipase C beta 2)
- RC3H1 (ring finger and CCCH-type domains 1)
- CCDC200 (coiled-coil domain containing 200)
- NPIPB9 (nuclear pore complex interacting protein family member B9)
- RGS18 (regulator of G protein signaling 18)
- INPP5D (inositol polyphosphate-5-phosphatase D)
- ANKRD36B (ankyrin repeat domain 36B)
- GAPT (GRB2 binding adaptor protein, transmembrane)
- ZMYM6 (zinc finger MYM-type containing 6)
- HELB (DNA helicase B)
- BIN2 (bridging integrator 2)
- ARRDC5 (arrestin domain containing 5)
